Relations of Homo sapiens ATP6V0A1 in MSigDB transcription factor motif sets, through Pathway Commons

ATP6V0A1 has its expression controlled by FOXO4; JUN; LEF1; LMO2; MAFG; NFE2L2; PAX4; POU2F1; REST; RUNX1; RUNX2.